Gene list: PMC9528698-NIHMS1835045-supplement-Supp Table 55.Xlsx-Control TTN-Gene TTN
Species: Homo sapiens
Database: Enrichr library Rummagene kinases
Study: PMC9528698
Set type: gene sets mined from supplementary tables of open-access papers
Resource: https://rummagene.com/

Genes (362):
C7 SMYD1 USP2 PLA2G2A PSD3 PPP1R13L TSPEAR MID1IP1 WNK2 FRRS1 TRDN CASZ1 MYH14 GRAMD1B RBM20 PATJ UGT2B4 PKP2 SPHKAP CACNB2 MGST1 CPVL LRRC39 PTP4A3 RCAN1
CCDC9B S100A4 HSPB7 EIF4A1 ADAMTS4 TMEFF2 RPS23 BEST3 CAVIN3 ESRRG RRAD MYOZ2 CLU GPX3 PTMA RBFOX1 MTUS2 DPF3 CFAP20DC MLIP LRRFIP1 BHLHE40 POPDC2 TENM2 PPARGC1B
RCSD1 SELENOW RIC3 LRP4 PDLIM5 BSG RASGRP3 SPACDR RPL13A LDB3 HACD1 PLN ADH1B ATP5MC1 CDIN1 DPY19L2P2 EYA1 GRXCR2 FSHR NCKAP5 UGT2B7 UGT2B11 XBP1 NKX2-5 PSMC4
TNNT1 RARRES1 CCDC141 MYL12A SCN5A IGF2BP2 C1R MRAS GRIP2 DYSF CCSER1 PIM1 ATP1B3 DUSP1 H3-3A XIRP2 RHOD SPP1 SLC9C1 TACC2 ACTG1 TPM2 NRAP TECRL ACSS2
ANGPTL4 STARD7 CTNNA3 SLC12A7 FADS2 KCNIP2 SPDYE4 MYL3 DPY19L2P1 PZP HOOK2 GADD45B HSPB1 PDE4D JUNB TNFRSF12A PTX3 SLC1A2 TNFRSF11B CCT6A FTL ABRA MAP3K20 ELANE TMEM38B
MT-ND2 UGT2B17 RPL27A NPPC POR ADAMTS8 ITGA7 CYGB MYBPC3 MITF APOD MYOM2 NDRG4 SH3KBP1 PEX5L RBP1 AGPAT2 RPL18 LAPTM4B RGS6 SH3GL2 HES1 SLC33A2 PCDH7 ID3
NAT9 HADHA PFN1 UQCRB RARRES2 FGF12 FHOD3 MYL7 HRC ERGIC3 GCNT2 PPP1R1C FGF7 PDE3A GPAT3 HMGN3 CST3 NR2F2 FABP5P3 PAIP2B STXBP6 LMTK1 LITAF GALNT17 MYOM1
G0S2 ANKRD2 TBX20 BTG1 TRIB1 POLR2I RPLP2 GOT1 TOGARAM2 TNFRSF1A LRRC2 MTCH1 ATP2A2 MYOCD TNFAIP6 FABP5 HMGA1 SLCO5A1 JUP ADRA1A TRIM55 MYH6 DDX4 B2M TTN
PPP1R16A PLEKHA4 C3 UGT2B15 SH3RF2 ASAH1 IFITM3 ADH1C THBS2 DOCK3 LGALS1 FBLIM1 RPLP0P6 CHRM2 FABP3 SEMA3B CAMK2D SRL ANKRD1 CCBE1 HSPA1A CMYA5 DPY19L2 TM4SF1 NEXN
CACNA2D3 RYR2 SLC4A3 MAST4 CTXND1 PIP5K1B CCN1 PDE1A PDLIM4 MYL6 MYL12B PFKM FBN2 VWA1 FTH1 IFITM2 CRIP2 ACTN2 CORIN RPL7 RPL3L THSD4 IFRD2 SGCD PLP1
PHACTR1 NEBL IRX4 CPNE5 BZW2 CKMT2 ASB2 S100A6 RIPOR3 KAZN ZBTB43 UGT2B10 ALG3 DDX39A GATA4 FHL2 ADH1A AZGP1 TUBB PLPP7 ARF5 UFD1 ENO1 IER5L FN3K
MYPN VIM PTGIR LMOD2 ATP5MG HEY2 MAGI1 TMED9 LRRTM3 CLCF1 MPP3 UGT2B28 TNC SCN1A EMCN SACK1A MEIS2 CRYAB TESC SLC8A1 ACADVL SAT1 ATP1B1 PPP1R12B RNF207
RD3L PPP1R3C EID1 TMSB10 MYH7 BCO2 H3-5 SPCS2 ALPK2 MYH7B CD36 NR4A3 SELENOK ATP5MGL GAS2 VCP CORO6 DGLUCY UQCC3 RPS14 MYL9 CLIC5 ADCY5 SLC41A1 RPLP0
CLGN URM1 NR4A1 PACRG ANTKMT FYB2 CFD MKRN3 HOMER1 SLC7A6 FAIM2 CDC42EP4 FILIP1 CACNA1C KIFC3 ADPRHL1 KCNQ1 FBXO40 DMD CBR1 NEK10 PLCXD3 GEM ACTB KLHL31
MYLK3 SOCS3 USP39 CD14 FSD2 RHOT2 AKAP6 RPL10A CCL2 MCRS1 TNNT2 SYNJ2
